Organism: Rattus norvegicus
Source: Alliance of Genome Resources disease annotations
Evidence codes: IEA electronic annotation

Associated genes (4):
- Dpys (dihydropyrimidinase): implicated via orthology, IEA based on DPYS (Hsa)
- Umps (uridine monophosphate synthetase): implicated via orthology, IEA based on UMPS (Hsa)
- Atic (5-aminoimidazole-4-carboxamide ribonucleotide formyltransferase/IMP cyclohydrolase): implicated via orthology, IEA based on ATIC (Hsa)
- Pnp (purine nucleoside phosphorylase): implicated via orthology, IEA based on PNP (Hsa)

Further genes annotated to more specific terms (32):
- A1cf (APOBEC1 complementation factor)
- Abcg2 (ATP binding cassette subfamily G member 2)
- Abcg3 (ATP-binding cassette, subfamily G (WHITE), member 3)
- Abcg3l2 (ATP-binding cassette, subfamily G (WHITE), member 3-like 2)
- Abcg3l4 (ATP-binding cassette, subfamily G (WHITE), member 3-like 4)
- Ada (adenosine deaminase)
- Adrb3 (adrenoceptor beta 3)
- Adsl (adenylosuccinate lyase)
- Aox1 (aldehyde oxidase 1)
- Aox2 (aldehyde oxidase 2)
- Aox3 (aldehyde oxidase 3)
- Aox4 (aldehyde oxidase 4)
- Aprt (adenine phosphoribosyl transferase)
- Cad (carbamoyl-phosphate synthetase 2, aspartate transcarbamylase, and dihydroorotase)
- Dpyd (dihydropyrimidine dehydrogenase)
- Hp (haptoglobin)
- Hprt1 (hypoxanthine phosphoribosyltransferase 1)
- Il33 (interleukin 33)
- Mmp2 (matrix metallopeptidase 2)
- Mmp3 (matrix metallopeptidase 3)
- Mmp9 (matrix metallopeptidase 9)
- Mocos (molybdenum cofactor sulfurase)
- Nudt15 (nudix hydrolase 15)
- Prps1 (phosphoribosyl pyrophosphate synthetase 1)
- Prps1l3 (phosphoribosyl pyrophosphate synthetase 1-like 3)
- Slc17a3 (solute carrier family 17 member 3)
- Tpmt (thiopurine S-methyltransferase)
- Trpa1 (transient receptor potential cation channel, subfamily A, member 1)
- Umod (uromodulin)
- Uox (urate oxidase)
- Xdh (xanthine dehydrogenase)
- Xrcc1 (X-ray repair cross complementing 1)

Disease: purine-pyrimidine metabolic disorder
An inherited metabolic disorder involving dysfunction of purine and pyrimidine metabolism.
Identifier: DOID:653
Synonyms: inborn errors of purine-pyrimidine metabolism; purine-pyrimidine metabolism, inborn errors
Parent terms: is a inherited metabolic disorder
Child terms with annotated genes: adenylosuccinase lyase deficiency (1); orotic aciduria (2); xanthinuria (6); adenine phosphoribosyltransferase deficiency (1); poor metabolism of thiopurines (2); phosphoribosylpyrophosphate synthetase superactivity (2); gout (18); dihydropyrimidine dehydrogenase deficiency (2); Lesch-Nyhan syndrome (3); adenosine deaminase deficiency (1); purine nucleoside phosphorylase deficiency (1)
